Organism: Canis lupus familiaris
Source: Gene Ontology annotations
Aspect: cellular component
Evidence codes: IBA biological aspect of ancestor; IDA direct assay; IEA electronic annotation; ISS sequence or structural similarity

Genes annotated directly (24):
- CLU (clusterin): located in, IDA PMID:10837345
- FAM20C: colocalizes with, IBA | located in, IEA
- ELMOD3 (ELMO domain containing 3): is active in, IBA; IEA
- GALNT1 (polypeptide N-acetylgalactosaminyltransferase 1): colocalizes with, IEA | is active in, IBA | located in, IEA
- LMAN2 (lectin, mannose binding 2): located in, IDA PMID:10444376; IEA
- DNMBP (dynamin binding protein): located in, ISS
- RAB10 (RAB10, member RAS oncogene family): is active in, IBA | located in, IDA PMID:17132146; IEA
- STK25 (serine/threonine kinase 25): colocalizes with, IEA | is active in, IBA | located in, IEA
- MMD (monocyte to macrophage differentiation associated): part of, IEA
- RABAC1 (Rab acceptor 1): is active in, IBA | located in, IEA; ISS
- RASGRP1 (RAS guanyl releasing protein 1): part of, IEA
- SLC35A3 (solute carrier family 35 member A3): part of, IDA PMID:21918738
- CLN3 (CLN3 lysosomal/endosomal transmembrane protein, battenin): is active in, IBA | located in, IEA; ISS
- SMO (smoothened, frizzled class receptor): colocalizes with, IEA | is active in, IEA
- ACTL7A (actin like 7A): colocalizes with, IEA | located in, IEA
- MYOC (myocilin): is active in, IBA | located in, ISS; IEA
- ZDHHC8 (zinc finger DHHC-type palmitoyltransferase 8): located in, IEA | is active in, IBA
- FAM20B (FAM20B glycosaminoglycan xylosylkinase): colocalizes with, IBA | located in, IEA
- RAB1A (RAB1A, member RAS oncogene family): located in, IEA; ISS | is active in, IBA
- FAM20A: colocalizes with, IBA; IEA | located in, IEA
- HRAS (HRas proto-oncogene, GTPase): part of, IEA
- RXYLT1 (ribitol xylosyltransferase 1): is active in, IBA | located in, IEA | part of, IEA
- SEC14L1 (SEC14 like lipid binding 1): colocalizes with, IEA | located in, IEA
- GALNT3 (polypeptide N-acetylgalactosaminyltransferase 3): colocalizes with, IEA | is active in, IBA | located in, IEA

Genes annotated directly: located in, IEA (536):
VPS41, MON2, PHETA2, SMPD3, GIMAP7, GDI1, CBL, CD74, ARHGAP33, A0A8I3P7K0, KIF20A, CIDEB, FAM177A1, ATRNL1, APBA1, RELCH, ATP8B4, NAPG, ST3GAL1, USO1, STX12, PKMYT1, LDLR, TPST2, NEDD4,
MMGT1, BST2, VPS52, AP4M1, WIPI1, SLC26A11, CDH1, KBTBD8, APOA5, YIPF6, RAB34, CD36, FGFRL1, A0A8I3MYL0, SLC39A7, ANGEL1, AP1S1, STX5, ABCB6, SLC35C1, TMED5, APOH, HOOK3, RAB39B, LMTK2,
TM9SF4, DENND4C, TRAPPC10, MPHOSPH9, SOD3, VPS53, BACE1, SYNE1, MPPE1, OTOF, PI4K2A, DNAAF6, LRRK2, GOLGA4, PLPP3, CAPN2, PRKCD, BET1, GOLGA3, GALNT13, EGFR, B4GALT6, FEM1A, TICAM2, NAPEPLD,
PCSK5, LRPAP1, JAKMIP2, MASP2, HIP1, IHH, FAT2, FHDC1, ENPP7, CLCN5, TRAPPC11, SLC22A13, ARFGEF1, ARL17A, SLC6A4, GIMAP8, A0A8I3N2E1, SLC35E1, SHH, TMC6, SLC39A13, QSOX2, ITGA5, ACCS, HTT,
ZDHHC18, TRAPPC3, GGNBP1, CUBN, CLSPN, SURF4, SRPX, DUSP26, WDR11, IFT20, NUDT18, SGSM3, VPS13A, TMEM130, TSC2, ST8SIA2, ASAP1, GNAI3, RHBDD2, A0A8I3NYT3, ARHGEF2, RP2, MBOAT4, ARFGAP3, YIF1B,
RAPSN, RAB20, RAB29, TCP1, TJAP1, AQP2, LRBA, PTGFRN, LOC102156509, TMBIM4, SNX1, CHIC2, RNF125, AP1S2, SLC35H1, FAM114A1, NMNAT2, SPATA16, SNX17, ZDHHC13, CREG2, SPINT2, ATP8A2, A0A8I3MNU4, DENND4B,
PLD6, COPG2, C1orf43, ST8SIA4, VPS54, MCFD2, RAB32, RAB31, LOC476900, PAQR3, DNM1L, STX11, TMEM214, ATP9B, LOC119868747, XYLT2, MINK1, BIRC7, DYNAP, CCAR1, A0A8I3PPL6, ARF1, BET1L, ARF4, CLASP2,
RAB13, CALN1, LOC486036, MPL, CCDC91, LARGE1, LOC100683388, TM9SF2, DPY30, LOC119868890, SGCE, PCSK6, AP1M1, QSOX1, TXNDC8, TMC8, CSGALNACT1, SLC24A5, PRRC1, PDGFRA, GOLPH3L, TENM2, TMEM230, APOE, B2M,
TRAPPC9, GLA, FUT7, LOC475831, HHAT, HAS3, RAP2A, UNC50, NEDD4L, LIPG, VAMP4, ARFGAP1, UBXN2B, APBB2, GOLGA2, NDRG2, GDF15, CLEC18C, OSBP, ATP11B, B3GAT3, AP1AR, MAP2K2, ARAP1, SLC35G2,
SPAG17, XPR1, FNDC3A, LACTB2, GARIN3, USP6NL, PLK3, GLCE, SERINC5, OBSL1, LYN, ATP8B1, YIPF5, ZDHHC17, ARFIP1, B4GALT1, FURIN, ARFIP2, CRELD2, FKRP, RNF24, OLFM3, FIBIN, SH3RF1, A0A8I3NN07,
HSPE1, POFUT2, NPC1, RASEF, FTCD, GJA1, STK24, STK16, AP3S1, MBTPS1, PCSK7, GALT, RAB3GAP1, ELAPOR1, AHSG, CLVS1, TPST1, PERP, MAN1A2, EXOC3, CHAC1, GDI2, VGF, ARHGAP32, ERGIC3,
ABO, COG8, ASAP2, FAM174B, COPG1, ICA1, VAPB, TSNAX, RAB38, HFM1, GGA2, CCDC88A, CUX1, SELENOM, GORAB, TMEM115, MTOR, EXTL3, RNF122, VTI1A, DLG1, TRAPPC4, LTBR, APLP1, CASD1,
SEC16A, ABCA7, PLSCR1, CHST2, A0A8I3P7X3, TRAPPC3L, TRAPPC5, VTI1B, GPR107, GOLGA5, SIPA1L3, ATP9A, TRAPPC6A, LAX1, COG7, GOLGB1, KLHL20, APC2, A0A8I3N4W0, GARIN4, NCSTN, CLVS2, SRGN, TLR1, DHH,
AP1G2, ATP8A1, SULF1, AZIN2, CABP7, LAPTM4A, DHX58, PHETA1, LGR5, ATP2C1, APP, TRAPPC6B, ACO1, M6PR, LOC100683335, AP3M2, SDF4, NUCB2, ATF6, P3H2, A0A8I3N6G5, POF1B, SART1, GABARAP, SLC35B4,
CLCN3, FGF22, A0A8I3RU45, SLC30A10, RAB21, MYH9, RAB6A, RNF183, KIFAP3, PKDCC, BECN1, CEP57, TRAPPC1, SLC35B2, GBP1, NSG2, POSTN, TMED1, RAB30, GKAP1, DYM, ICA1L, COPA, VAMP7, LOC102153461,
GKN1, PARP12, TMEM45B, SYNRG, FER1L6, HCK, ERGIC2, SCLY, PPT1, PSENEN, AP4E1, NSG1, FUT4, CPQ, ARF5, IL17RD, NTN3, GDNF, GARIN1A, ATG9A, PRMT5, PPP1R15A, SULF2, CDK5RAP2, SRPRB,
GOLM2, OPALIN, BOK, PHLPP2, SCOC, COL26A1, OCRL, PSKH1, YIF1A, MAPK8IP3, STX16, RABGAP1L, SCAMP5, MYO6, ATP7B, AVPR1B, HAS2, COPB1, GOLM1, NUCB1, FKTN, CUL3, IFT74, GCC2, FGD1,
COQ6, NOS3, SGMS2, NMT2, ATRN, FBXW8, SCYL1, RHOBTB3, ABCA1, SORCS1, BICD2, CLINT1, SNX9, RIPOR1, SERINC3, COPB2, LMAN2L, PKD2, VPS51, RHO, STX6, BPNT2, ITM2C, MANEA, LOC608150,
CLCN4, CREB3L4, PLEKHA8, LMAN1, SLC16A13, SCAMP2, ARFGEF2, ATP2C2, CALU, AP3M1, AP3S2, GGA1, FUT5, DKK2, GALNT14, MACF1, ADAM10, ANGPTL3, CPTP, SLC35D4, GANAB, TMED2, CERT1, CLASP1, CNTNAP2,
ZDHHC21, CSPG5, FGFR2, ACHE, GBA1, PLEKHM3, PIK3C2A, ACBD3, TRAPPC2L, MYO18A, CCDC88B, ZFYVE1, GFY, RAF1, ATP7A, ARCN1, WWOX, TBC1D23, SCYL2, MAPK15, PICALM, COG3, ZDHHC1, GOLPH3, AP1M2,
SLC39A9, DBI, SLC50A1, GAK, FAM241A, YIPF4, AP3B2, SCYL3, GASK1A, ADCY3, RAB14, LOC611363, BACE2, NDST1, ARFGAP2, PLD1, FAM3C, GABARAPL2, LOC119865231, MLANA, LZTR1, APH1A, RAB6B, FZD5, ARL3,
YIPF2, COG5, AP4B1, GGA3, AP3D1, ARV1, ST8SIA3, GLG1, PMEL, RAB11FIP3, TEPSIN

Genes annotated directly: is active in, IBA | located in, IEA (150):
A0A8I3MFR5 A0A8I3ML67 A0A8I3MTP2 A3GALT2 AOC3 ARFRP1 ARHGAP21 ARL1 B4GALNT3 B4GALT2 B4GALT4 B4GALT5 B4GALT7 B4GAT1 BICD1 C18H11orf24 CAV1 CAV2 CCDC170 CDC50A CDC50B CDC50C CDIPT CEP83 CEPT1
CHPT1 CHSY3 CLEC16A COG1 CST7 CUL7 DRC4 ENTPD4 ENTPD6 ENTPD7 FAIM2 FUT2 GALNT10 GALNT11 GALNT12 GALNT15 GALNT16 GALNT17 GALNT18 GALNT2 GALNT5 GALNT6 GALNT8 GALNT9 GALNTL5
GALNTL6 GASK1B GBGT1 GCC1 GGTA1 GLT6D1 GLT6D2 GLT6D3 GLT8D1 GLT8D2 GNPTAB GOLGA1 GOLIM4 GOPC GORASP1 GORASP2 GOSR2 GPER1 GPR108 HEATR5A HEATR5B HEPACAM2 IFT57 INPP5E ITM2B
KIAA0319L LARGE2 LOC100685413 LOC102152620 LOC102155749 LOC119866770 LOC475111 LOC476397 LOC484356 LYSMD3 MGAT5 MGAT5B MOSMO MTTP NDFIP1 NDFIP2 NDST2 NDST3 NDST4 OPTN OSBPL11 OSBPL9 PDE4DIP PLA2G4A PLEKHA3
PREPL PRKN PXYLP1 RAB11A RAB18 RAB27A RAB33B RAB43 RNF128 RNF144A SCRG1 SELENOI SELENOK SLC29A3 SLC30A1 SLC30A5 SLC30A6 SLC30A7 SORL1 SORT1 ST6GAL1 ST6GAL2 STK26 SYAP1 TANGO2
TMBIM1 TMED10 TMED3 TMED7 TMEM165 TMEM167A TMEM87A TMEM87B TMF1 TRAPPC12 TRIP11 USP32 WDR44 YIPF3 YKT6 ZDHHC12 ZDHHC14 ZDHHC19 ZDHHC23 ZDHHC24 ZDHHC3 ZDHHC4 ZDHHC7 ZDHHC9 ZFPL1

Genes annotated directly: is active in, IBA; IEA | located in, IEA (6):
B4GALT3, CHPF, CHPF2, CHSY1, CSGALNACT2, EXT1

Genes annotated directly: is active in, IBA (36):
ZDHHC2, A0A8I3MXE7, RAB19, A0A8I3Q5I0, A0A8I3PYU7, TBC1D5, LOC100683203, A0A8I3PRP2, WDR77, A0A8I3NKE3, TMED9, B4GALNT4, AKR7L, LOC474642, TMED11, RAB33A, A0A8I3NNK4, PLOD2, TBC1D22A, IFT27, TBC1D1, RAB37, A0A8I3NK50, TMED6, ELMOD1,
A0A8I3NXN9, ZDHHC16, RAB26, RAB25, EXTL1, ZDHHC20, ZDHHC6, FUT2B, A0A8I3RV54, TBC1D22B, SEC23IP

Genes annotated directly: is active in, IEA (9):
A0A8I3N4W9 ARMH3 CHST3 CHST7 DPAGT1 HS2ST1 HS6ST1 SLC35D2 TIMM50

Genes annotated directly: is active in, IEA | located in, IEA (4):
B3GALT6, GBF1, HS3ST1, TRIM3

Genes annotated directly: located in, IEA; ISS (8):
- ADRB2 (adrenoceptor beta 2)
- AP3B1 (adaptor related protein complex 3 subunit beta 1)
- PKHD1 (PKHD1 ciliary IPT domain containing fibrocystin/polyductin)
- PSEN1 (presenilin 1)
- PTGDS (prostaglandin D2 synthase)
- SYN1 (synapsin I)
- TLR2 (toll like receptor 2)
- TPP1 (tripeptidyl peptidase 1)

Genes annotated directly: colocalizes with, IEA (4):
CAMSAP2, LRP6, PDCD10, PRKCE

Genes annotated directly: located in, ISS; IEA (11):
CLN5, FUT9, GNAQ, NEDD9, PALS1, PRCD, PRNP, PROC, RAB8A, RPGR, ZDHHC5

Further genes annotated to more specific terms (293):
ST6GALNAC1, SLC35A1, MMP24, ABCC5, SYT11, MARCHF4, SAMD8, TRAF3IP3, MYMX, TMEM59L, PYCARD, PAQR4, ECE2, ABCA6, AKAP9, PLCE1, SLC35A2, SLC35B1, GPSM2, CHST9, ACER2, SLC35A4, MFNG, KDELR1, MAPKAP1,
COPZ1, VPS45, MGAT4D, GOSR1, SLC18A3, TGFBI, COPE, PICK1, ATL1, SCAMP1, CLTB, TVP23A, GCNT1, NAA60, XYLT1, PTGES2, UST, RNF175, NSFL1C, IGF2R, PLEKHJ1, ST8SIA5, POFUT3, LOC489707, ERO1A,
PRKD1, RAB2A, RHEB, GBA2, SLC2A1, CLIP3, MOSPD1, DOP1A, SLC35E2, PI4K2B, RIC1, ST6GALNAC5, PCSK1N, CHST8, RFNG, SLC26A9, ABCA5, LOC612553, MANEAL, MAN1C1, TMEM59, CLSTN3, GNPNAT1, MAN2A2, HACE1,
B4GALNT2, EBAG9, CNST, BCL9, GAL3ST4, TRAPPC14, PLD4, STX10, B3GALT4, RAB11FIP5, RAB9A, ST3GAL3, MYO1B, TAPBPL, CCDC186, PGAP2, TEX261, ALDH7A1, ST6GALNAC6, GRM6, DHCR24, WHAMM, UBIAD1, ST6GALNAC2, B3GALT5,
GCNT3, A0A8I3MLP2, RASIP1, WLS, STEAP2, B3GAT1, HUWE1, LOC119879146, TVP23B, LFNG, B3GNT4, B3GNT7, B3GALNT2, GOLGA7, LYSET, SLC35A5, SPPL2B, SLC35D3, MYMK, CHST4, CLTC, TRIM23, HOOK2, RAB12, OAS2,
COG2, TGOLN2, ARL5A, KDELR3, B3GALNT1, ERGIC1, PCSK4, PLD3, CHST1, HS3ST3A1, STX4, SAR1A, GPSM1, LOC609055, SLC10A7, GH1, SGMS1, LAMA1, HS3ST6, GOLGA7B, GOLT1B, ST8SIA1, HSPG2, TMEM167B, SLC35G6,
AGRP, SAR1B, B3GNT6, SLC35B3, LOC611901, TMEM79, NSF, SCAP, DIPK2A, WSCD2, LOC119869843, B4GALNT1, ST6GALNAC4, LOC102152274, SLC9A8, A4GALT, GCNT2, LMAN1L, TBC1D20, TNKS, SREBF2, B3GNT8, B3GAT2, POFUT4, A4GNT,
PHAF1, INPP5K, ATP8B2, STX18, MAN2A1, A0A8I3PRT5, ST3GAL5, MAN1A1, PGAP4, CAV3, MGAT4A, FAM91A1, VCPIP1, NECAB3, DRD2, PSEN2, WSCD1, MGAT4B, B3GNT3, MS4A7, SREBF1, TMCO1, MGAT2, CLTCL1, SNAP29,
AFTPH, PITPNB, SCAMP3, CLSTN2, DOP1B, ECE1, LOC111097775, SH3GLB1, SLC71A1, RAB2B, DENND5A, LYPLA2, GAD2, COG6, C17orf75, HS3ST2, EIPR1, UXS1, C6orf89, B3GALT2, HID1, DBNL, TRAPPC8, KDELR2, RBFOX1,
RGP1, RNF121, RER1, SNX32, PMEPA1, LPCAT2, CHST13, OSBPL10, PGAP3, ZG16, CHID1, ST6GALNAC3, B3GNT9, SLC9D1, LOC489516, ST3GAL2, LOC479600, GAL3ST3, LOC102156144, GSAP, BLZF1, CLBA1, SLC66A2, MAP6, CFP,
TTPAL, PIKFYVE, COPZ2, LEPROT, MPP4, LDLRAD4, CD2AP, SLC35D1, LOC102153143, NLRP3, CHST10, ROCK1, TRAPPC13, HPD, SCFD1, CAMK1G, MAP6D1, POMGNT1, SCAMP4, FUT8, RHBDF1, A0A8I3NRR9, COG4, ST3GAL6, GPR89A,
CLTA, YIPF7, HS3ST5, CHST12, GOLT1A, CADM4, SEC16B, LOC102156298, MARCHF9, TMEM181, CRACR2B, STX8, ST8SIA6, UGCG, ST3GAL4, CHST11, TNKS2, SYS1

GO term: Golgi apparatus
A membrane-bound cytoplasmic organelle of the endomembrane system that further processes the core oligosaccharides (e.g. N-glycans) added to proteins in the endoplasmic reticulum and packages them into membrane-bound vesicles. The Golgi apparatus operates at the intersection of the secretory, lysosomal, and endocytic pathways.
Identifier: GO:0005794
Synonyms: Golgi complex
Parent terms: is a intracellular membrane-bounded organelle; part of cytoplasm; part of endomembrane system
Child terms with annotated genes: Golgi membrane (424); GARP complex (6); Golgi lumen (11); cis-Golgi network (33); COG complex (9); COPI vesicle coat (12); clathrin coat of trans-Golgi network vesicle (14); Ric1-Rgp1 guanyl-nucleotide exchange factor complex (2); Golgi apparatus subcompartment (257); postsynaptic Golgi apparatus (1); TRAPPII protein complex (6); TRAPPIII protein complex (4)
